# increased coping response

Organism: Mus musculus (genes given as human orthologs)
Source: Harmonizome dataset MPO Gene-Phenotype Associations
Set type: phenotype
Association: gene-phenotype associations from phenotyping studies of knockout mice
Measurement: association by various assays depending on phenotype

enhanced ability to respond productively to a stressful situation (Mammalian Phenotype Ontology, MP_0003063)

Genes (18):
- ADGRB2 (adhesion G protein-coupled receptor B2)
- CER1 (cerberus 1, DAN family BMP antagonist)
- CHST3 (carbohydrate sulfotransferase 3)
- ELMOD1 (ELMO domain containing 1)
- FRZB (frizzled related protein)
- GAD2 (glutamate decarboxylase 2)
- MED18 (mediator complex subunit 18)
- MYSM1 (Myb like, SWIRM and MPN domains 1)
- NOS1 (nitric oxide synthase 1)
- OPRM1 (opioid receptor mu 1)
- P2RX7 (purinergic receptor P2X 7)
- PCDH17 (protocadherin 17)
- PDE1B (phosphodiesterase 1B)
- SFRP2 (secreted frizzled related protein 2)
- SLC12A6 (solute carrier family 12 member 6)
- TAC1 (tachykinin precursor 1)
- UCHL1 (ubiquitin C-terminal hydrolase L1)
- ZNF175 (zinc finger protein 175)

Link: http://www.informatics.jax.org/searches/Phat.cgi?id=MP:0003063
